Organism: Homo sapiens
Source: Harmonizome dataset Pathway Commons Protein-Protein Interactions
Set type: interacting protein
Association: protein-protein associations from low-throughput or high-throughput protein-protein interaction data
Measurement: association by data aggregation

Genes (58):
- PRDX3 (peroxiredoxin 3)
- STATH (statherin)
- GALNT2 (polypeptide N-acetylgalactosaminyltransferase 2)
- GALNT1 (polypeptide N-acetylgalactosaminyltransferase 1)
- PFN2 (profilin 2)
- ST6GALNAC2 (ST6 N-acetylgalactosaminide alpha-2,6-sialyltransferase 2)
- GALNT8 (polypeptide N-acetylgalactosaminyltransferase 8)
- B3GNT6 (UDP-GlcNAc:betaGal beta-1,3-N-acetylglucosaminyltransferase 6)
- QTGAL (queuosine-tRNA galactosyltransferase)
- GALNTL5 (polypeptide N-acetylgalactosaminyltransferase like 5)
- ST3GAL4 (ST3 beta-galactoside alpha-2,3-sialyltransferase 4)
- GALNT13 (polypeptide N-acetylgalactosaminyltransferase 13)
- C1GALT1 (core 1 synthase, glycoprotein-N-acetylgalactosamine 3-beta-galactosyltransferase 1)
- PRR4 (proline rich 4)
- GALNT10 (polypeptide N-acetylgalactosaminyltransferase 10)
- GALNT11 (polypeptide N-acetylgalactosaminyltransferase 11)
- GCNT1 (glucosaminyl (N-acetyl) transferase 1)
- B3GNT2 (UDP-GlcNAc:betaGal beta-1,3-N-acetylglucosaminyltransferase 2)
- GCNT3 (glucosaminyl (N-acetyl) transferase 3, mucin type)
- B3GNT4 (UDP-GlcNAc:betaGal beta-1,3-N-acetylglucosaminyltransferase 4)
- GALNT3 (polypeptide N-acetylgalactosaminyltransferase 3)
- GALNTL6 (polypeptide N-acetylgalactosaminyltransferase like 6)
- GCNT2P1 (GCNT2 pseudogene 1)
- GALNT17 (polypeptide N-acetylgalactosaminyltransferase 17)
- GALNT4 (polypeptide N-acetylgalactosaminyltransferase 4)
- GCNT4 (glucosaminyl (N-acetyl) transferase 4)
- GALNT14 (polypeptide N-acetylgalactosaminyltransferase 14)
- GCNT7 (glucosaminyl (N-acetyl) transferase family member 7)
- LTF (lactotransferrin)
- GALNT18 (polypeptide N-acetylgalactosaminyltransferase 18)
- HTN3 (histatin 3)
- LAMA5 (laminin subunit alpha 5)
- ST3GAL3 (ST3 beta-galactoside alpha-2,3-sialyltransferase 3)
- GALNT15 (polypeptide N-acetylgalactosaminyltransferase 15)
- SMR3B (submaxillary gland androgen regulated protein 3B)
- B3GNT9 (UDP-GlcNAc:betaGal beta-1,3-N-acetylglucosaminyltransferase 9)
- B4GALT6 (beta-1,4-galactosyltransferase 6)
- ST6GALNAC4 (ST6 N-acetylgalactosaminide alpha-2,6-sialyltransferase 4)
- ST3GAL2 (ST3 beta-galactoside alpha-2,3-sialyltransferase 2)
- B3GNT7 (UDP-GlcNAc:betaGal beta-1,3-N-acetylglucosaminyltransferase 7)
- GALNT12 (polypeptide N-acetylgalactosaminyltransferase 12)
- GALNT9 (polypeptide N-acetylgalactosaminyltransferase 9)
- ST3GAL1 (ST3 beta-galactoside alpha-2,3-sialyltransferase 1)
- AMY1A (amylase alpha 1A)
- ST6GALNAC3 (ST6 N-acetylgalactosaminide alpha-2,6-sialyltransferase 3)
- GALNT7 (polypeptide N-acetylgalactosaminyltransferase 7)
- GALNT5 (polypeptide N-acetylgalactosaminyltransferase 5)
- B4GALT5 (beta-1,4-galactosyltransferase 5)
- SELL (selectin L)
- PRH2 (proline rich protein HaeIII subfamily 2)
- GALNT6 (polypeptide N-acetylgalactosaminyltransferase 6)
- HTN1 (histatin 1)
- C1GALT1C1 (C1GALT1 specific chaperone 1)
- GALNT16 (polypeptide N-acetylgalactosaminyltransferase 16)
- B3GNT8 (UDP-GlcNAc:betaGal beta-1,3-N-acetylglucosaminyltransferase 8)
- B3GNT5 (UDP-GlcNAc:betaGal beta-1,3-N-acetylglucosaminyltransferase 5)
- ST6GAL1 (ST6 beta-galactoside alpha-2,6-sialyltransferase 1)
- B3GNT3 (UDP-GlcNAc:betaGal beta-1,3-N-acetylglucosaminyltransferase 3)

Gene list: MUC7
mucin 7, secreted. This gene encodes a small salivary mucin, which is thought to play a role in facilitating the clearance of bacteria in the oral cavity and to aid in mastication, speech, and swallowing. The central domain of this glycoprotein contains tandem repeats, each composed of 23 amino acids. This antimicrobial protein has antibacterial and antifungal activity. The most common allele contains 6 repeats, and some alleles may be associated with susceptibility to asthma. Alternatively spliced transcript variants with different 5' UTR, but encoding the same protein, have been found for this gene. [provided by RefSeq, Oct 2014] (NCBI Entrez Gene Database, 4589)
Link: http://www.ncbi.nlm.nih.gov/gene/4589
